disorganized thalamus
Mus musculus, Mouse Genome Informatics, Mammalian Phenotype annotations of single-gene genotypes

derangement of the pattern of thalamic tissues

Identifier: MP:0020530
Synonyms: disorganised thalamus
Parent terms: is a abnormal thalamus morphology

Genes whose perturbation gives this phenotype (1):
- Zic3 (zinc finger protein of the cerebellum 3): Zic3<tm1Bca>/Zic3<tm1Bca> PMID:11959836; Zic3<tm1Bca>/Y PMID:11959836; Zic3<tm1Bca>/Zic3<+> PMID:11959836
